# C-rich single-stranded DNA binding

Organism: Escherichia coli K-12
Source: Gene Ontology annotations
Aspect: molecular function
Evidence codes: IDA direct assay

Binding to C-rich, single-stranded DNA.

Genes annotated directly (1):
- guaB (inosine 5'-monophosphate dehydrogenase): enables, IDA PMID:22658723

Identifier: GO:1990829
Synonyms: C-rich ssDNA binding
Parent terms: is a single-stranded DNA binding
